Organism: Mus musculus
Source: TFLink, small- and large-scale evidence (part 2 of 4)

Targets, continued:
Slit2, Hoxb7, Lypla1, Nedd4, Crlf3, Dpep2, Pcif1, Acot7, Septin11, Ttc7, Pnldc1, Tada2b, Srgap1, Sertad4, Cep192, Flywch1, Gzmf, Slc38a9, Wdr38, Kcnk7, Prag1, Atp8b4, Med25, Nfatc3, Arhgef6,
Strn3, Dennd4b, Faap100, Casp4, Zfp953, Litaf, Trim28, Spg21, Spag9, Tepsin, Clptm1l, Ciapin1, Stil, Arhgdig, Tpk1, Jagn1, Otud7b, Fbxw4, Apoo, Rab30, Ip6k1, Pecr, Susd1, Trbj2-1, Slc2a1,
Nle1, Iscu, Pgk1, Map1s, Ric8a, Fmo5, F3, H13, Acad8, Ankmy2, Tgif2, Cep112, Keap1, Vps45, Bin2, Ybx3, Gm10190, Galnt12, Ube2dnl2, Cask, Spef2, Cog1, Bloc1s2, Ik, Sec24c,
Rnd3, Mroh1, Abraxas1, Fam241a, Tatdn2, Parp10, Atp23, Kcnk6, Vamp1, Rasgrp3, Spata24, Dtx3, Dock4, Chek1, Meis2, Ccdc25, Etnk1, Kif1a, Cirsr, Galnt7, Tmem108, Fbxl2, Klc3, Mtpn, Nhsl1,
Rnaset2b, Ccdc146, Sack1g, Rps27, Tma7, Tmed9, Ubxn11, Nab2, Slc12a7, Eif2ak3, Rps27l, Scap, Ikzf2, Zfp830, Rft1, Eif1b, Csrnp2, Gimap9, Il7r, Mettl4, Tnip2, Gm10644, Shb, D630036H23Rik, Spin1,
Cd276, Fam3c, Pim2, Kdm7a, Exosc1, Ulk1, Stat5a, Donson, Gnptg, Cyth4, Clec2g, Rpl14, Nfkb1, Heatr1, Pard3, Eif3f, Ddost, Mtcp1, Chad, Dcbld1, Dcun1d1, Helz, Etfbkmt, Celf1, Dpp9,
Cc2d1b, Ripor2, Ncs1, Gtf3c5, Ighmbp2, Atrnl1, Tspan31, Sec61g, Ctss, Elof1, Usp16, Smyd1, Btnl10, Psmg2, Tubg2, Trim67, Crebzf, Ruvbl1, Myo1h, Etv3, H2bc12, Irf2, Tiprl, Sec31a, Orc6,
Snx25, Rapgef2, Lsm11, Gm49342, Pxmp2, Egln1, Dnajc9, Babam2, Bcl2l1, Dot1l, Tamm41, Psma1, Vamp5, Tsen34, Nr2c2ap, Zswim2, Dusp8, Rbm14, Zfyve26, Zhx3, Susd6, Prss36, Zfp110, Sdk1, Higd2a,
Gdi1, Pfdn2, Eif4g2, Ralb, Igkv10-94, Pole3, Msrb1, Gucd1, Pfkfb2, Pls1, Ranbp1, Serinc3, Fnip1, Arf3, Ttll12, Mapkapk3, Il15ra, Mrpl10, Zfand2b, Naca, Gimap1, Mblac1, Tigd3, Plpp5, Gm14325,
Fpgs, Amdhd1, Tti1, Entpd6, Unc50, Mrgbp, Mrpl16, Tns1, Cinp, Iglj1, Rxrb, Tnfrsf9, Tpr, Sh3glb1, Lgalsl, Ppib, Lst1, Pkp2, Slc25a11, Arl4a, Atp6v0e, Tubg1, Acads, Sar1a, Coa8,
Sigmar1, Bst2, Srpra, Pccb, Mdk, Dennd3, Ldah, Rmp64, Lcmt2, Ntaq1, Nmb, Hnrnph3, Nufip1, Plp2, Per1, Mtr, Qars1, Vwa5a, Btg1, Impa2, Ppt2, Gpc1, Ndufs3, Vangl2, Rpl10a,
Zfp420, Lrrc8d, Ttk, Ift74, Siah1b, Vti1a, Sun1, Ints5, Kyat1, Slc27a2, Rapgef4, Scyl1, Arhgap15, Supt6, Zmym6, Nfkbia, Srp9, G2e3, Ptp4a3, Syngr4, Cdk4, Yes1, Mrpl14, Clybl, Bmpr1a,
Ift140, Mrps28, Ifi35, Tex30, Igkv2-112, Fancb, Btbd6, Zfp94, Papola, Hmces, Hint3, Sp140, Wdr35, Tasp1, Dyrk2, Ddx39a, Med13, Osbpl11, Utp18, Nrip3, Ralbp1, Terf2ip, Lrsam1, Ccdc34, Tmem101,
Isoc1, Tln1, Mr1, Tulp3, Gtf2ird2, Tmem44, Xpa, Pard6a, Fez2, P2ry10, Trmt61a, Thumpd3, Alkbh2, Ccdc124, Laptm5, Ccnd1, Zfp410, Zfp975, Acox3, Cmc2, Rita1, Poldip2, Zrsr2, Itgb2, Dram2,
Rnh1, Coq10b, Letm2, Xirp1, Arih2, Lamp2, Arap2, Lman2l, Pja2, Ptpa, Icam1, Trappc2b, Fchsd2, Ece1, Ribc1, Aptx, Riox1, Isl2, Fbrsl1, Mex3a, Rab32, Atp8a1, Tsku, Zbtb38, Macrod1,
Pdzd2, Dcaf12, Olfml2b, A830005F24Rik, Ms4a1, Cacng3, Frs3, Cd86, Crip2, Vcp, Kat6b, Osbpl2, Zfp106, Vps53, Acbd3, Spns1, Polr2k, Pgrmc2, Tspoap1, Liat1, Zbtb26, Atrx, Phactr4, Nlgn2, Psmg3,
Slc39a1, Mmgt1, Rnf149, Tcf7l2, Nudt8, B3galt4, Mgme1, Pmp2, Nde1, Tmed2, Rhobtb1, Rexo4, Shpk, Cryl1, Cd69, Six5, Pdxdc1, St8sia4, Wdr18, Hoxb6, Gpr141, Naglu, Paip1, Dusp28, Foxa1,
Gm20708, Zfp512b, Mrps18b, Zfp365, Vrk3, Myo1b, Supt5, Zdhhc3, Fra10ac1, Ptges3l, Zhx1, Acvr1, Inka1, Leng8, Pcnp, Cyp2w1, Cenpk, Phf10, Fam43a, Coasy, Fam167a, Lars1, Ptpn11, Kansl3, Ccdc28b,
Dcun1d5, Zfp958, Atn1, Klhl22, Nim1k, Herc2, Tmt1a, Tom1l2, Mrpl57, Ston1, Polr3d, Tnfaip1, Dnmt3a, Dab2ip, Mapkapk2, Cdca3, Tcf3, Rps5, Zfp58, Tsc1, Slc29a3, Ly86, Plcg2, Milr1, Brix1,
Pex11a, Polg2, Gm28539, Mamdc4, Eftud2, Phf21b, Pard3b, Prkag2, Arhgef15, Ceacam10, Septin9, Apmap, Rtn2, Sytl1, Arel1, Cd36, Eef1a1, Mov10, Srcap, Gpr176, Slc41a1, Slc30a1, Lpp, Gm10722, Siglecg,
Brdt, Aqp11, Zfp871, Sirt3, Arhgap33, Ewsr1, Capza1, Sugp2, Atg5, Ctxn2, Ap1ar, Smim26, Zdhhc7, Slc27a4, Lyrm9, Fam78a, Neurod4, Zfp319, Spdye4b, Gemin8, Ubr5, Klra5, Pus10, Nt5c, Ext2,
Vcf1, Sumo3, Akr7a5, Ptgr3, Yipf5, Yrdc, Dynll2, Yap1, Mrpl46, Chrne, Caml, Fcgr3, Trmt11, Memo1, Slc43a3, Med12, Ciao2a, Pcca, H2-Aa, Hspa13, Coro1a, Slc25a22, Cct6b, Sf3a3, Sgce,
Arpc5, Dnajc5, Rnf157, Cripto, Napg, Khdrbs1, Rnf2, Nabp1, Ap3s1, Ms4a4b, Creb3l2, Sfswap, Sh2b3, Slc8b1, Wbp11, Parp12, Rflnb, Pigx, Hsd17b14, Uqcrc2, Fbxo9, Asb1, Abcb9, Lrrn3, Orm3,
Syngr1, Mrpl32, Trip10, Igkv2-137, Mfap3l, Lnpk, Art3, Smchd1, Rbm33, Map4k4, Pex1, Fxr2, Ccna2, Tmem126b, Tmem129, Gm20715, Sppl2b, Mettl13, Rps7, Dnm1, Hat1, Nprl3, Eef1akmt2, Gon4l, Slc68a2,
Vopp1, Fcer2a, Acap1, Dcaf11, Clpx, Ep400, Itgb3bp, Grap2, Mta2, Ch25h, Patl1, Zmat1, Lsp1, Cip2a, Cdc45, Rab43, Cend1, Arl13b, Hltf, Vmn1r4, Slc25a3, Men1, Lrig1, Clspn, Gnpnat1,
Asb7, Arhgef11, Cwf19l1, Calm3, Raly, Wdr1, Rpl36a, Pip5k1a, Larp7, Dnajb11, Tent5b, Tox, Bcl7a, Sh3bp4, Noxa1, Leprot, Atp5mc3, Chst3, Nsa2, Plekhg3, Slc28a2, Virma, Cndp2, Smad4, Slc33a2,
Aox1, Ncf1, Rbm5, Asxl1, Pgs1, Hira, Ano7, Celsr3, Renbp, Ube2o, Foxj3, Nkd2, Slc30a9, Cdh17, Cryzl1, Dennd2d, Thap4, Nfya, Chmp1a, Agk, Snip1, Btla, Mettl3, Bloc1s3, Kif18a,
Sack1h, Txn1, Trappc14, Mthfsd, Prkcb, Pitpna, Ddx20, Hcfc2, B4galt3, Tapbp, Cul7, Eogt, Minpp1, Ift25, Asb13, Rfwd3, Lmbr1l, Mfn1, Mndal, Kmt5b, Lman2, Stxbp3, Cdk17, Fbxl15, Ttyh2,
Txlna, Taf1b, Dnmt3b, Nhlrc2, Txndc16, Aurkb, Gm20503, Tmem53, Gsdme, Clec4a1, Ankfy1, Usp42, Dcaf7, Pcdhgc4, Fyttd1, Nfkbie, Ift81, Pjvk, Gins2, Galnt11, Ppm1f, Uvrag, Mfn2, Aktip, Ubtd1,
Tbc1d22a, Hsd11b1, Hdac8, Arfgap3, Ube2i, Cilp2, Fam227a, Pwwp3a, Orc4, Atp5po, Celsr2, Msh2, Tradd, Bcl2, Serpina3g, Slamf6, Mtch2, Rnf227, Radil, Pten, Tjp3, Tyw2, Epb41l2, Slc26a6, Dynlt2b,
Zfp667, Afmid, Znfx1, Cib2, Abcc4, Ankrd16, Gtf3a, Fkbp15, Hnrnpf, Soat2, Amigo2, Apbb3, Clcf1, Tmem256, Ralgapa2, Serpinb9, Paqr3, Atg2a, Rnf122, Gdi2, Pals1, Cab39l, Rpl34, Tfpt, Arhgef28,
Fam120b, Sart3, Irgq, Lin9, Hmgxb3, Nox1, Zcchc24, Mia3, Dtx4, Wls, Hycc1, Vpreb3, Gpd1l, St3gal5, Kdm4b, Zfpl1, Fto, Ndufab1, Cdkn1a, Bend3, Nsf, Cd9, Pbx4, Nol4l, Dhx37,
Flnb, Chmp7, Usp5, Znrd2, Antxr2, Kdm1a, Aak1, Stx18, Slurp1, Ezh2, Mbnl3, Wipf2, Prune1, Lyar, S100a2, Psmd3, Itsn1, BC025920, Jmjd7, Nipbl, Hexim1, Mtnd5, Jmjd1c, Sufu, Cpsf7,
Fam229b, Tspan15, Ank3, Sbds, Casp2, Dpagt1, Iftap, Vegfb, Colgalt1, Mfng, Rab10, Tspyl2, Traf3, Tagln, Camsap2, Cdc37l1, Plaur, Lingo1, Slc7a5, Sdha, Trp53i13, Hnrnpul2, Klrk1, Emc4, Mettl23,
Eva1c, Gtpbp6, Cep170, Tifa, Zdhhc12, Fam98a, Mcm4, Kif24, Aph1c, Lratd2, Hfe, Asb15, Ppm1j, Atp6v1f, Ccnb1, Ap3b1, Pgam5, Kif13b, Coa3, Igfbp4, Tmco1, Ap2a2, Atg7, Zfp568, Dync2i1,
Sgo2, Zfp758, Plscr3, Uba52, Cstf2t, Gm20518, Fmr1, Fhit, Adss2, Ptprk, Dna2, Rragb, Elovl1, Chrnb1, Faap20, Uqcrfs1, Xlr4b, Klhdc2, Foxm1, Adora2b, Pacs2, Dennd1a, Tbx21, Thg1l, Sertad1,
Mboat7, Dux, Tatdn1, Prpf38b, Ogfr, Plekha2, Manba, Rbm47, Gpsm3, Zswim9, Zfp593, Card9, Slc35b2, Gvin1, Map7d3, Phf20, Sgpp1, Snx22, Sh3rf3, Asns, Arid4b, Bbs10, Rps3a1, Cenpm, Chil5,
Ostm1, Gpr137b, Aftph, Frs2, Zfp61, Pafah1b3, Nubp2, Slc25a5, Ifi27l2a, Klf8, Rpl19, Nkiras2, Zdhhc6, Trmt5, Idh3g, Ppie, Trp53, Heca, Akap8, Arpp19, Fut8, Cryzl2, Ddit3, Gmeb1, Scaf11,
Cyth2, Sdr42e1, Tcirg1, Pea15a, Wdr25, Caap1, Brf2, Bcas2, Vps18, Dus1l, Megf8, Zfp664, Bloc1s6, Tollip, Itgb7, Cyc1, Hnf1b, Prkcz, Macir, Ptpn23, Zc3h10, Tle6, Tubd1, Nr4a2, Kctd3,
Chid1, Ulk2, Ogfod1, Anapc16, BB014433, Hps6, Rps29, Snx5, Arid3a, Fam174c, Mto1, Siae, Fchsd1, Spast, Rnf214, Slc10a7, Mrpl45, Cdon, Magi1, Morf4l1, Abcf2, Rnd2, Clk4, Pold4, Psmc1,
Ube2l3, Sec22b, Usp10, Timm50, Nom1, Map10, Ppp6r1, Abca3, Ubqln2, Paxbp1, Smg5, Heatr6, Ccn1, Sfxn2, Id3, Dctn4, Gm527, Mapk6, Chd9, Kirrel3, Fuca1, Gm5447, Igkv17-121, Scoc, Alkbh5,
Rasl11b, Treml6, Dlg5, Ankrd13d, Slc25a39, Zc3h7a, Phf13, Rnf151, Nudcd2, Etfa, S100a13, Arhgap23, Inpp5e, Acy3, Vgf, Itga3, Ccdc27, Coa4, Thap7, Tspan6, Fastkd3, Csnk2b, Fam114a1, Slc18b1, Ppm1d,
Yipf6, Hoxa1, Fam90a1b, Nfe2l1, Nsun4, Tex264, R3hcc1, Prepl, Ggcx, Mmachc, Acacb, Hsph1, Rufy4, Spg7, Sltm, Wdsub1, Dlgap5, Enc1, Gm28041, Tdrd7, Ppid, Nmral1, Fam167b, Higd1b, Ndor1,
Nr1d2, Gli3, Hmgn3, Mtmr1, Slmap, Galk1, Ift57, Dnhd1, Zfp512, Zmiz1, Nup35, Abhd18, Cfap206, Prep, Gdf1, Ccdc62, Rpl24, Ankrd13c, Zer1, Slc25a46, Khk, Bicd2, Fbxl18, Psmd13, Nol8,
Pdgfb, Spats2, Fbxw2, Gpalpp1, Tprg1l, Pdxp, Mmadhc, Zbtb40, Ganab, Tmem63b, Mtf1, Tom1, Kank3, Ifit3, Zfp622, Usp49, Dync1i2, Ppcs, Il18rap, Nop58, Map3k12, Tspan3, Smim29, Plin3, Dicer1,
Pcid2, Vpreb1a, Pik3cb, Tbc1d13, Poli, Sh3rf1, Nfat5, Tm2d2, AU041133, Mief1, Pnp, Pik3cg, Rnd1, Cep72, Dnajb1, Ranbp9, H3c1, Myl4, Phf6, Thoc2l, Smpd3, Tsnax, Pcmt1, Nipsnap2, Klhdc8b,
Tnfsf8, Tbcc, Bzw1, Gart, Iqcg, S100a8, Il10ra, Cacnb2, Flii, Rdh13, Ddah2, Zfp704, Gemin7, Rad9a, Cited4, Slc37a1, Tmem120b, Ehd4, Rbm12b1, Ctsb, Abcd1, Orc5, Pkp4, Eya1, Hint1,
Fgf18, Myo18a, Izumo1r, Stap1, Trim56, Dtx2, Rptor, Lysmd3, AA474408, Spata6, Ccnj, Mapk9, Dnai1, Hoxa11, Gls2, Cd55, Pcgf2, Prdm1, Psmb2, Gns, Yif1b, L3mbtl3, Armc7, Lipa, Ppp2r5b,
Zbtb21, Dnase2a, Ppp2r5c, Tab1, Cers5, Tyw1, Lrch4, Nbas, Abcf3, Kctd18, Mfsd6, LTO1, Hmgxb4, Tvp23b, Enthd1, Glud1, Tmem50a, Rusc1, Trim39, Hsd17b12, Atp7b, Mat2b, Pwp2, Timm29, Kdm2b,
Csrp1, Ranbp6, Lamb3, Hspbap1, Traf1, Hgs, Fblim1, Csnk1g3, Clptm1, Cnpy2, Id1, Gbp8, Hcar1, Ccdc157, Ezr, Mast2, Il2rg, Afdn, Myh9, Psd4, Ntmt1, Filip1l, Foxd2, Actrt3, E2f5,
Crat, Jpt2, Haus3, Cog5, Ss18l1, Dnajc27, Slc4a4, Rab31, Farp2, Rdh14, Gm29394, Dact3, Ids, Trap1, Cfl1, Zfp628, Trgv6, Amer1, Snx2, Trpm4, Lekr1, Akap8l, Pabpc1, Cc2d1a, Focad,
Igkv1-35, Prdm10, Pbld1, Slco3a1, Kdm4a, Cenpn, Senp5, Tecpr1, Ncbp1, Stxbp1, Efcab9, Usp6nl, Tyw3, Med28, Ubac2, Trim36, Cst7, Vezt, Prkcq, Whamm, Nprl2, D16Ertd472e, Gtf3c6, Abhd15, Zbtb5,
Slc9a1, Rrad, Troap, Impact, Sh2b2, Phf2, Rnf182, Mypop, Abcd4, Ttc19, Arhgap29, Mtrf1l, Dph2, Actg1, Pip4k2b, Ppp1r15a, Gm10801, Txnl1, Yars2, Slc44a1, Alg14, Dmap1, Tifab, Dnmt1, Kiaa0100,
Pphln1, Cmtr1, Ldb1, Ubr3, Mmab, Mideas, Bloc1s5, Fermt3, Elmo1, Ascc2, Ddx3x, Twf2, Mea1, Acbd7, Rfxank, Atad1, Psd3, Magoh, Map3k5, Hyi, Msl3, Lztfl1, Gpr160, Scgb1c1, Gm10447,
Sorbs1, Pde1b, Terf2, Klhdc3, Scamp1, Echs1, Cox17, Kcnab3, Mgst2, Phkg1, Fosl1, Zfp451, Ypel1, Ankrd46, Lrrc8c, Ccdc73, Sat1, Itpr1, Golga2, Chst7, Med14, Atl2, Scai, Ung, Usf2,
Lnx2, Serpine1, Pus1, Mbd3, Larp1b, Cbr3, Catspere2, Smtnl2, Camta1, Skic2, Mettl9, Rufy2, Ash2l, 1600014C23Rik, Csnk2a1, Cd27, Rab33b, Bdh2, Plekho1, Rbm25, Vps25, Mphosph9, Esyt1, Bend5, Trp53inp2,
Eno3, Llgl2, Hmbox1, Stk39, Gtf2h3, Acp2, Cox10, Coro1b, Wdr77, Sidt2, Yy2, Cdc25b, Ttll3, Atp6v0a2, Kdm3b, Spsb4, Synpo, Rps6kb2, Pik3ca, Zkscan1, Mesd, Gimap5, Cyp46a1, Shc4, Tmem79,
Arrdc2, Osbpl3, Foxo4, Tmem237, Mfhas1, Coro1c, Rasd1, Wif1, Unkl, Zfp748, Rps20, Gfus, Kri1, Marchf2, Eef2kmt, Rsrc1, Scaf8, Zfp839, Atp7a, Ccni, Tsr2, Fermt2, Atl3, Toe1, Rassf8,
Iglv3, Arf1, Gm49486, Mgmt, Gbp10, Hgsnat, Dtwd2, Lurap1, Msh3, Ppp4r3b, Jak1, Spryd7, Poglut2, B230217C12Rik, Elk1, Smim20, Knop1, Ubr7, Gstk1, B4gat1, Carf, Haspin, Slc2a6, Pced1a, Ero1b,
Dhx8, Fam91a1, Slc35a4, Cd79b, Pip4p2, Ofd1, Derpc, Acvr1b, Pcnx4, Ccl25, Sh3glb2, Snx27, Snn, Kmt2d, Srsf5, Fam111a, Gm5134, Trappc2, Ptx3, Rhoc, Col9a3, Armcx6, Mrpl27, Cdc25a, Sms,
Nap1l4, P3h1, Slc22a17, Pogk, Mtss1, Nek6, Sik1, Dusp1, Agfg2, Casp12, Ifi208, Tbc1d31, Ndufb11, Iigp1c, Mrm1, Phf21a, Pdik1l, Odf2l, 9430069I07Rik, Gfpt1, G430095P16Rik, Tgtp1, Lyrm7, Mcm10, Vps26b,
Pfkl, Smn1, Bahd1, Fam53b, Agap3, Ttll4, Mrps6, Plxnb2, Bmper, Eef2, Faap24, Aqr, Zfp595, Arid3b, Ciart, Ube2d2a, Stx17, Clint1, Serbp1, Eif4h, Tsc22d1, Il4ra, Ada, Naip5, Fbxw11,
Rbm12, Rpl37, Dtwd1, Dok3, Ino80e, Gtf2a2, Gm16181, Tpi1, Sik2, Apold1, Opa1, Atp5f1a, Pnpla6, Vps39, Arrb1, Brd9, Ncoa5, Proser1, Zfp638, Amd2, Slc19a2, Dennd2c, Kcnk10, Matn3, Lyn,
Ubap2, Ufsp2, Actb, Washc5, Nop14, Slc39a14, Ptov1, Rps26, Idh2, Macf1, Banf1, Ccdc150, Ankrd2, Spata2l, Dlg3, Cep55, Por, Cwf19l2, Abi1, Nfrkb, Ski, Hykk, Klhl25, Chchd7, Stambp,
Agpat1, Bcr, 2310061I04Rik, Errfi1, Eloa, Rnf38, H2ac21, Sp110, Grtp1, Pld6, Zfp174, Rpl13a, Zbtb14, Trf, Itpr2, Gatc, Cggbp1, Anapc15, Fzd7, Cnot11, Mcts1, Polq, Knstrn, Fam149b, Foxk2,
Morn2, Neu1, Casp8ap2, Rpia, Amigo3, Ints1, Satb2, Tbl1xr1, Kctd21, Tmed5, Slc5a3, Gm10643, Nadsyn1, Elp3, Map4k5, 4933430I17Rik, Tmem126a, Chmp6, Pign, Alkbh8, Cops7b, Phf19, A630001G21Rik, Urod, Sac3d1,
Bcar3, Stkld1, Mrpl3, Pik3r6, Gbp2, Ccr5, Far1, Camkk1, Fli1, Wnk1, Hsd17b11, Rps17, Rpl3, Pds5a, Igkv6-23, Lrrc23, Ctnnbl1, Rpl23, Gbp9, Dpcd, B930094E09Rik, Brpf1, Bbc3, Lcp1, Gorab,
Nfia, Ubfd1, Kiss1r, Scn4b, Smad7, 4930519P11Rik, Akap12, Wdr83, Akt1, Fastkd1, Sirt2, Cdk16, Magohb, Tiparp, Cenpa, Rprd1b, Hnrnpm, Asb3, D2hgdh, Rps15, Nek11, Timm10b, Mplkip, Pex3, Fpgt,
Noc4l, Ghr, Polr3k, Mtdh, Ppp1r10, Slc9a9, Ptpn18, Rnf130, Ripk2, Inpp5a, P2ry10b, Bet1, Ado, Oprk1, Ppfia1, Igkv6-15, Btg2, Tex10, Wdr54, Tnfrsf8, Entr1, Adm, Snx3, Eif3j1, Atp10a,
Tgfbr1, Cad, Stambpl1, Fkbp4, Simc1, Pon3, Eif2b4, Pigf, Hmcn1, Atp1b2, Il17ra, Pdlim5, Ferry3, Tra2a, Gins3, Map3k10, Atp2b1, Anxa4, Vasn, 5730522E02Rik, B3gnt5, Nup153, Ccdc82, Dcp2, Znhit1,
Cd83, Tbl1x, Snap29, Cdca7, Zbtb32, Zfp729a, Slc25a32, Mff, Lama5, Scn2a, Ndufa8, Zfp865, Sos1, Themis, Slc12a4, Hax1, Rc3h2, Bcl2a1c, Coq8a, Rad18, Iglc3, Depdc1a, Arl6ip5, Exoc5, Hexb,
Ppif, Timm21, Gtf2h2, Nrg4, Arl3, Senp2, Csk, Zfyve9, Fam120a, Gps1, Krtcap2, Gatm, Zfp51, Mcl1, Fam234b, Me2, Phf3, Plekhm3, Eps15, Nipsnap3b, Slc35h1, Gtf2h5, Ralgps1, Ktn1, Scarb2,
Matr3, Brwd1, Chordc1, Tor4a, Ifi214, Srsf2, Sit1, Gskip, Lpcat1, Mcfd2, Mxd3, Gm5617, Pole, Snx33, Orc2, Tnfrsf4, Lrig2, Pnpla3, Xpo4, Rabgef1, Rnf8, Gabarapl1, Fbxo27, Prkx, Zfp523,
Tet2, Tfap4, Nmi, Shcbp1, Kdsr, Cpne3, Zc3h3, Dimt1, Zscan20, Ddx47, Get4, Dpm2, Tcea2, Ube2g2, Ssna1, Cldn7, Chadl, Fbl, Hagh, Smarce1, Sdhd, Ei24, Spink10, Zranb2, Sned1,
Fzd4, Eif2b3, Zdhhc16, Cyb561d2, Ifi30, Rnpep, Mphosph8, Hfm1, Ttc4, Hsf2bp, Orai2, Surf6, Psmd7, Cox6c, Mindy1, Ccdc162, Ggnbp1, Slc25a4, Nup88, Srd5a1, Rabggta, Isy1, Snrpd2, Nod1, Txndc12,
Cdk18, Cyp39a1, Rftn1, H2bc7, Tmem240, Cars2, Rnf24, Rpap3, Col4a2, Tmem50b, Taok1, Rap2c, Fam32a, Tubb4b, Pdia6, Mob1b, Oaz1, Usp33, Tst, Ahsa2, Acy1, Lrrc71, Prr13, Zfp260, Tmem26,
Zfp768, Neurl1b, Prrg2, Nceh1, Knl1, Tsnaxip1, Cnr2, Tnik, Phldb3, Mcm2, Kit, Trmt6, Slc67a2, Cnp, Calhm2, Hepacam2, Mtfmt, P2ry2, Coro7, Ubr2, Csnk2a2, Casp7, Psmb5, Zfp691, Psmg4,
Ppp1r3f, Chd7, Gle1, Gmppb, Mex3c, Prodh2, Pmf1, Bcl9, Agbl5, Erbin, Syncrip, Igf2r, Pdcl, Ikbkb, Kdm4c, Fam161a, Lsg1, Ctsh, Scd2, Zc3h18, Cnot10, Fdxacb1, Map3k11, Azi2, Acad12,
Slc16a11, Galc, Efr3a, Mpv17l, Wdr62, Vps35, Flt3l, Hadh, Uspl1, Wapl, AU040320, Tbpl1, Rnf135, Tmem62, Lrrc61, Ripk3, Stradb, Peak1, Washc2, Eif3h, Mbnl1, Fggy, Gnb1l, Ints4, Zfp444,
Tmem234, Kat14, Tusc2, Cxxc4, Tedc2, Ubxn7, Mreg, Kctd20, Poglut1, Scml4, Zyx, Sprtn, Rfx3, Cd24a, Oasl1, Plac8, B4galt2, Btf3, A430033K04Rik, Map4, Smarcc1, Cep85l, Wdr19, Tank, A730061H03Rik,
Pheta2, Mpg, Sh3bgrl, Snx29, Stk3, Maskbp3, Mbip, Tcaim, Hoxb8, Uty, Dnaaf1, Sell, S1pr1, Strn4, Pnpla2, Lasp1, Nedd1, Champ1, Ctdspl2, Dmrt3, Vps26c, Ipo8, Nmd3, Pkd2l2, Lrp6,
Kmt5a, Ankrd37, Lrrc27, Arhgdia, Kif5b, Zfp764l1, Zfp7, Efna1, Ruvbl2, Iqce, Plekhg2, Acin1, Spta1, Ankrd55, Rps3, Hip1r, Glyr1, Nsrp1, Zkscan16, Ift22, Pofut2, Zfat, Lman1, Noxred1, Chd2,
Zscan25, Sidt1, Anxa5, Plcb2, Zmpste24, Dusp7, Clta, Dcbld2, Dnajb14, Cbfb, Echdc3, Abtb3, Pfkfb4, Mrps7, Ipo4, Cx3cl1, Tlnrd1, Zfp157, Fam162a, Hsdl1, Igsf3, Ccdc51, Plk3, Rrbp1, Espnl,
Nicn1, Tent4b, Zfp369, Dcaf17, Rmnd5a, Otud1, Lrp1, Agtrap, Cox14, Card6, Sec22a, Kyat3, Atg4d, Nphp4, Crim1, Mettl15, Nucb2, Arhgap10, Safb2, B3gnt7, Cd28, Tsga13, Fbxo45, Smg6, Emid1,
Rfxap, Ndufs4, Tmem184c, Rps12, Cfap410, Abhd16b, Mtif3, Rrm2b, Man2b1, Spring1, Lmnb1, Vcpip1, Gpr146, Tgif1, Tmem230, Mt1, Spata31e2, Ap2a1, Gm10699, Idnk, Got2, Sqor, Il3ra, Maml3, Sh3kbp1,
Xrcc2, Fam8a1, Trit1, Ccndbp1, Ythdf3, Ubn2, Nfam1, Gm15446, Trim3, Slc25a33, Shq1, Gtf2e2, C1ra, Ajuba, Cant1, Srbd1, Sirt4, Lclat1, Cyp51, Zeb2, Shoc2, Fam193b, Ctxnd1, Fiz1, Galt,
Ddx21, Ghitm, Ppa1, Cybc1, Yipf1, Alyref2, Intu, Oxa1l, Sh3bp5, Ccdc32, Lmln, Otud6b, Paqr7, Ccdc6, Nr1d1, Ccnh, Plcb4, Srpk1, Zfp429, Wwp1, Gimap4, Cbl, Pfn4, Calr, Fam171b,
Cilk1, Kat2a, Snrnp200, Zmym4, Prdx1, Lrriq3, Grin1, Rsad2, Dnajc11, Tfam, Naip2, Btaf1, Ctla4, Srgap2, Ccdc167, Snx13, Phax, Aamp, Hars2, Ecm1, Hrob, Prkaca, Tcf4, Slc9a4, Dnajb4,
Crygn, Rnf167, Kdelr1, Pagr1a, Rilp, Elmo3, Usp43, Qrfp, Nfatc2, Pcx, Wfdc17, Ccng1, Cox16, Psmb8, Cacul1, Trim46, Lin52, Golga5, Tbrg4, Aifm3, Letmd1, Wdr5, Ntan1, Slc43a2, Marchf3,
Rps6ka4, Srcin1, Fmnl1, Vps9d1, Ifrd2, Pdlim2, Akt3, Rbm27, Ube2j2, Slc43a1, Ccdc171, Sox8, Sorbs2, Cplane1, Tmem184b, Zfhx2, Fyn, Nrbp1, Hspg2, Zfp101, Trnau1ap, Flvcr1, Trim12a, Pank1, Pstpip1,
Tbc1d23, Spdl1, Gon7, Tpd52l2, 3300002I08Rik, Fubp3, Cr1l, Etaa1, Cfap45, Atp2c1, Prex1, Klrg2, Trpc4ap, Grk6, Prmt3, Snx6, Kpna1, Aida, Mfge8, H2ax, Gemin5, Abcc10, Paqr5, Trmt1, Tnfrsf26,
Ints9, Mast3, Cenpl, Acat2, Pa2g4, Hnrnpu, Coro2a, Rgl1, Nipa2, Rps13, Ergic2, Ubxn2b, Septin7, Hyal2, Rab3ip, Cdc6, Polr2g, Rtn4rl2, Nr4a3, Trmt2b, Lage3, Rest, Uxt, Slc25a19, Sema4a,
Cdca2, Ropn1l, Arl8b, Map4k1, Rarg, Psmd9, Gpc2, Canx, Gpr108, Zbtb9, Ube2e3, Mrpl23, Psap, Rnf169, Aire, Txnrd2, Shld1, Atl1, Paxip1, Cstf3, Dbil5, Slfn1, Dcph1, Man2c1, Stom,
Rnf7, Gm13287, Chp1, Hoxb4, Atp2b4, Smad5, Mcmbp, Utp14a, Rad54b, Rnf14, Prkrip1, Arhgap18, Gm9922, Washc3, Sbf1, Hmgn1, Tmem106b, Igsf9, Maip1, Lax1, Sec14l2, Mccc1, Mctp2, H2aj, Scrn3,
Ube2w, Abcb6, Smyd2, N4bp2, Nrn1l, Serpina3f, Abca1, Ccdc9b, Erbb3, Abt1, Slc14a1, Prrc1, Ccdc181, Rab12, Gemin6, Tpmt, Nsg2, Igkv3-7, Sptssa, Igkv12-44, Rfk, Sgta, Rhobtb2, Phykpl, Foxn2,
Spred1, Iffo1, Ap3m2, Tnfaip3, Idua, Tax1bp3, Gnpat, Rars2, Anapc10, Gpr137, Pik3ip1, Tmem158, Kat6a, Mx2, Tns3, Ndfip2, Ypel3, Itga5, Atp6v0a1, Apaf1, Plxnb1, Iws1, Pdk1, Kmt2b, Gmfg,
Phf8, Lrrc8b, Tmf1, Calr3, Slc12a9, Clpb, Ccng2, St6galnac4, Grcc10, Mks1, Arcn1, Eepd1, Hmga2, Dhx32, Usp28, Chmp1b2, Zfp521, Usp3, Nhlrc3, Mdc1, Mlec, Pcolce2, Prokr1, Myl12b, Hddc3,
Ssx2ip, Armc8, Smg8, Igfbp7, Drosha, Prelid1, Rhno1, BC035044, Irs2, Slc35e3, Igkv7-33, Med7, Tmem191, Ago3, Chd4, Psma5, Snrnp70, Osbpl9, Prdx6b, Arhgef18, Scn3a, Ppia, Tsacc, Myo19, Nfil3,
Rps10, Tgs1, Rcbtb2, Gapt, Sema4f, Galnt2, Akap11, Zw10, Zfp652, Kif15, Psmc3, Ing2, Hdac10, Mms19, Asb6, Cibar1, Ctnnb1, Fam168a, Zgpat, Pebp1, Igkv15-103, Copa, Irf4, Cdkl3, Hsbp1,
Awat2, Rlim, Timcc, Ppp2r3c, Itgb1bp1, Zfp709, Cct4, Zfp219, Hsd17b4, Rab8b, Bcl10, Chd3, Hyal3, Inf2, Tstd3, Lime1, Mia2, Nusap1, Ly9, Chpt1, Glrx2, Gm43720, Ppm1h, Dysf, Polr2l,
Glb1l, Snrnp48, Bckdk, G6pdx, Spred2, Stx11, Bcor, Pum2, Irak1, Jdp2, Cenpw, Sgtb, Leo1, Rnft2, Csrp2, Pgap2, Zfp707, Chd8, Sh3bgrl2, Shmt1, Mier1, Rnf40, Gm28557, Mlf1, Nup93,
Slc27a3, Chmp2a, Cish, Nploc4, Itk, Nrp2, Zcchc4, Plek, Gnl1, Smarca5, Ap5z1, Sec61b, Cfp, Tnfsf14, Nr3c2, Golph3, Ranbp2, Pdzd8, Fbxl7, Mkrn2, Adprh, Arhgap45, Abca5, Emc9, Ccdc40,
Taf4, Mtmr4, Plekhm1, Zng1, Aasdh, Nup205, Rab28, Preb, Crocc, Manf, Itpkc, Rtn3, Irf9, Srp72, Nsl1, Qng1, Slc30a5, Clic4, Zcchc7, Or7g12, Nuggc, Cmtm7, Odad1, Nop9, Eri3,
Lpgat1, Dhcr24, Rbak, E2f6, Cspg5, Ythdf2, Togaram2, Oga, Uggt1, Ccdc59, Amdhd2, Rasa1, Mid1, Rpl22, Tef, Afg3l2, Cacnb1, Mthfd1, Armcx5, Slc10a4-ps, Sergef, Rnaseh2b, Plekha1, Fbxo48, Mpzl3,
Greb1l, Tespa1, Mapk7, Drg1, Mlh3, Gmnn, Rsl24d1, Unc5cl, Snx15, Pigq, Cdin1, Slc33a1, Thrap3, Klf3, Plekha4, Rps15a, Smc6, Klhl11, Cd70, Ccdc186, Tmem39a, Tab2, Dop1a, Epg5, Hoxa6,
Smurf2, Brca2, Rad23b, Ksr2, Hck, Nupr2, Gpatch11, Trim41, Plekhh3, Edn1, Cdc26, Bid, Tmed3, H1f4, Sharpin, Tmem167b, Cdkl1, Zfp217, Foxk1, Commd1b, Pdk3, Gm12185, Irf5, Morn5, Cyfip1,
Birc3, Reep4, H2-Eb2, Shcbp1l, Nsmf, Ift80, Taok2, Dgat1, Banp, Tssc4, Traf6, Nr4a1, Pkig, Gabpb2, Mvb12a, Vps16, Pttg1, Exosc2, Spock2, Pck2, Gclm, Ptgs1, Stt3a, Crtc1, Rnft1,
Gpr180, Mafk, Dlec1, Pgm2l1, Rhbdd2, Tm9sf3, Ly6g2, Crybg2, Gpi1, Zfp408, Dag1, Igkv13-84, Slc46a3, Gripap1, Dennd11, Wdr45b, Cebpb, Rpp21, Wrap73, Casp9, Slc25a27, Pttg1ip, Ypel5, Vcpkmt, Lrrc57,
Etfrf1, Zbp1, Zdhhc5, Fbxw13, Hspa4, Adcy10, Sox4, Ncbp3, Fbxo33, Clasrp, Rdh5, Sh3tc1, Nlk, Cpne1, Sar1b, Pomgnt1, Ccl7, Bmx, Fuca2, Gorasp1, H60b, Mrpl2, Chpf, Kcnj8, Psme3,
Zdhhc21, Ppp1r14b, Dcun1d2, Zfp281, Myd88, Hmbs, Rnf128, Slc1a4, Zfp668, Trub1, Zfp300, Sin3b, Gramd2b, Ece2, Antxr1, Casc3, Kcng3, Stat6, Il1rap, Lef1, Stau1, Lig3, Zzz3, Vrk2, Zc3hc1,
Smarcd3, Mrtfa, Atg9a, Rnf145, Nrxn2, Dclre1b, Opa3, Atp5mc2, Usp38, Ybx2, Tmem8b, P4ha1, Lsm12, Pate2, Fahd1, Lgmn, Rab24, Ark2c, Vps13d, Tspyl3, Zwilch, Cd47, Tubgcp2, Sir2l1, Chic2,
Nup58, Cobll1, Ndufa3, Ppih, Vdac3, Stc2, Parp4, Zfp639, Tmem64, Chchd5, Lrrc40, Acap2, Psmb7, Lars2, Hdac7, Tmem14a, Bahcc1, Parva, Tmem107, Gnas, Ppil2, Sec61a1, Rabep2, Sec23a, Rab26,
Dnali1, Hic1, Mdfic, Opn3, Ighv1-18, Ltbp4, Efcab14, Thoc1, Hecw2, Clec7a, Cdpf1, Gna15, Atf5, H2bc4, Cdv3, Dhcr7, Polr3gl, Cks2, Afg2a, Pot1b, Large1, Pms1, Iglj3, Rwdd2a, Slc25a43,
Gabarap, Cyb5b, Zup1, Bag5, Rcan3, Nnt, H4c1, Kbtbd4, Ksr1, Slc6a6, Yars1, Abtb2, Slc7a6, Accs, Swi5, Cd164, Tac4, Slc35b3, Tlr12, Zmat5, Lgals9, Plxnd1, Ttc5, Pde7b, Efhd1,
Castor2, Slc39a4, Tmem217, Pkn2, Zbed6, Synj2, Cox6b1, Ppil1, Rsrc2, Chmp2b, Topors, Fkbpl, Gm6658, Nat14, Pknox1, Tfdp1, Zfp180, Dgkz, Gtf2i, Pirb, Tyrobp, Thoc2, Hdac4, Aqp1, Akap9

Transcription factor: Kmt2a (lysine (K)-specific methyltransferase 2A)
